Organism: Gallus gallus
Source: miEAA, miRBase Chromosomes mature

microRNAs (2):
gga-miR-129-3p, gga-miR-129-5p

microRNA set: AADN04013943.1
